Set: mir212
Species: Homo sapiens
Database: Harmonizome dataset GeneRIF Biological Term Annotations
Set type: biological term
Association: gene-biological term associations from literature-supported statements describing functions of genes
Measurement: association by literature curation

Genes (12):
ACHE, HBEGF, KCNJ2, MIR132, MIR200A, MIR212, MIR328, PTCH1, RB1, RBP2, STAT4, TJP1
